Organism: Mus musculus
Source: Rat Genome Database disease ontology annotations
Further genes annotated only to more specific terms: 475
Evidence codes: IAGP association of genotype and phenotype; IEP expression pattern; IMP mutant phenotype; ISO sequence orthology

Genes annotated directly (174):
- Kcne1 (potassium voltage-gated channel, Isk-related subfamily, member 1): IMP PMID:14561835; ISO from ClinVar; ISO PMID:20381460
- Col12a1: ISO from ClinVar PMID:25741868
- Scn10a: ISO from ClinVar PMID:25053638
- Hbb-b1: ISO from ClinVar PMID:11830454
- Nos1ap: ISO from ClinVar PMID:25741868
- Slc2a10: ISO from ClinVar PMID:17935213
- Atp7b: ISO from ClinVar PMID:10453196
- Mefv: ISO from ClinVar PMID:10090880
- Otog (otogelin): ISO from ClinVar PMID:24033266
- Mpo: ISO from ClinVar PMID:15108282
- Kcnj2: ISO from ClinVar PMID:16217063; ISO from CTD PMID:17399643
- Ryr2: ISO from CTD; ISO from OMIM; ISO from ClinVar PMID:11159936
- Adamts2: ISO from ClinVar PMID:28492532
- Mre11a: ISO from ClinVar PMID:23080121
- Nlrp3: ISO from ClinVar PMID:11687797
- Ankrd1: ISO from ClinVar PMID:19525294
- Ank2: ISO PMID:12571597; ISO from ClinVar PMID:15178757
- Dvl1: ISO from ClinVar PMID:25741868
- Tnxb: ISO from ClinVar PMID:25741868
- Myh6: ISO from ClinVar PMID:15735645
- Bicd2: ISO from ClinVar PMID:28492532
- Etfdh: ISO from ClinVar PMID:16510302
- Oprk1 (opioid receptor, kappa 1): ISO PMID:15076225; ISO from CTD PMID:16995444
- Trnt1: ISO from ClinVar PMID:28492532
- Eno3: ISO from ClinVar PMID:25741868
- Ep300: ISO from ClinVar PMID:25741868
- Runx1: ISO from ClinVar PMID:23753029
- Chd8: ISO from ClinVar PMID:25741868
- Chek2: ISO from ClinVar PMID:10617473
- Gfer: ISO from ClinVar PMID:25741868
- mt-Co1: ISO from ClinVar PMID:15647368
- Ugp2: ISO from ClinVar PMID:25741868
- Col1a2: ISO from ClinVar PMID:12362985
- Kcne2: ISO PMID:20381460
- Ldb3: ISO from ClinVar PMID:23861362
- Nadk2: ISO from ClinVar PMID:28492532
- Traf7: ISO from ClinVar PMID:25741868
- Mycn: ISO from ClinVar PMID:25741868
- Chd7: ISO from ClinVar PMID:16155193
- Alk: ISO from ClinVar PMID:25741868
- Sod2: ISO PMID:15454275
- Trh (thyrotropin releasing hormone): ISO from CTD PMID:6813757
- Prkag2: ISO from ClinVar PMID:24033266
- Ppa2: ISO from ClinVar PMID:25741868
- Gaa: ISO from ClinVar PMID:11071489
- Flna: ISO from ClinVar PMID:25741868
- Aire: ISO from ClinVar PMID:25741868
- Palb2: ISO from ClinVar PMID:21409391
- Nav3: ISO from ClinVar PMID:25741868
- Ptpn11 (protein tyrosine phosphatase, non-receptor type 11): ISO from ClinVar PMID:15520399
- Rangrf: ISO from ClinVar PMID:17576681
- Coasy: ISO from ClinVar PMID:25741868
- Pfkm (phosphofructokinase, muscle): ISO from ClinVar PMID:25741868
- Dsc2: ISO from ClinVar PMID:17576681
- Pold1: ISO from ClinVar PMID:25741868
- Ears2 (glutamyl-tRNA synthetase 2, mitochondrial): ISO from ClinVar PMID:22492562
- Chat: ISO from ClinVar PMID:28492532
- Stk11: ISO from ClinVar PMID:25741868
- Gtpbp3 (GTP binding protein 3): ISO from ClinVar PMID:25741868
- Akap9: ISO from ClinVar PMID:25741868
- Prdm16 (PR domain containing 16): ISO from ClinVar PMID:25741868
- Pycr1 (pyrroline-5-carboxylate reductase 1): ISO from ClinVar PMID:25741868
- Dock8: ISO from ClinVar PMID:28492532
- Chit1: ISO from ClinVar PMID:25741868
- Fbn2: ISO from ClinVar PMID:25741868
- Col3a1 (collagen, type III, alpha 1): ISO from ClinVar PMID:21086191
- Adm: ISO PMID:16715121
- Kcnq1ot1: ISO from ClinVar PMID:12402336
- Kng1: ISO from CTD PMID:2535056
- Septin9: ISO from ClinVar PMID:16186812
- Ldlr (low density lipoprotein receptor): ISO from ClinVar PMID:10422804
- Afg2a (AFG2 AAA ATPase homolog A): ISO from ClinVar PMID:28492532
- Emc1 (ER membrane protein complex subunit 1): ISO from ClinVar PMID:25741868
- Gja1: ISO from CTD PMID:18003637 | treatment, ISO PMID:23951191
- mt-Atp6: ISO from ClinVar PMID:25741868
- Pcnt (pericentrin (kendrin)): ISO from ClinVar PMID:28492532
- Rlim: ISO from ClinVar PMID:25741868
- Ext2: ISO from ClinVar PMID:25741868
- Morc2a: ISO from ClinVar PMID:28492532
- Col5a1: ISO from ClinVar PMID:25741868
- Msrb3: ISO from ClinVar PMID:24033266
- Chrnb2: ISO from ClinVar PMID:26467025
- Zswim6: ISO from ClinVar PMID:28492532
- Rtn4ip1 (reticulon 4 interacting protein 1): ISO from ClinVar PMID:28492532
- Tango2: ISO from ClinVar PMID:25741868
- Ryr1: ISO from ClinVar PMID:25741868
- Sgo1: ISO from CTD PMID:25282101
- Cep152: ISO from ClinVar PMID:18414213
- Htr4: ISO from CTD PMID:9806222
- Avp: ISO from CTD PMID:6983645
- Sdha: ISO from ClinVar PMID:1492653
- Nf1: ISO from ClinVar PMID:10678181
- Plod3: ISO from ClinVar PMID:28492532
- Slc25a35: ISO from ClinVar PMID:17576681
- Cnnm2: ISO from CTD PMID:23027747
- Ptgs2 (prostaglandin-endoperoxide synthase 2): ISO from CTD PMID:19376970
- Ppp1r1a: ISO from CTD PMID:20071777
- Notch1 (notch 1): ISO from ClinVar PMID:16025100
- Oprd1: ISO PMID:10900218
- Kcnq1: ISO from ClinVar PMID:1000359; ISO from ClinVar PMID:10024302; ISO from ClinVar PMID:26159999; 12 more
- Kcna5: ISO from ClinVar PMID:25741868
- Dsp: ISO from ClinVar PMID:16917092
- Polg: ISO from ClinVar PMID:28492532
- Scn4a: ISO from ClinVar PMID:1310898
- Gnai2: treatment, ISO PMID:11941407
- Mybpc3: ISO from ClinVar PMID:11499719
- Kcnn4: IEP PMID:31588225
- Oprl1: ISO from CTD PMID:16995444
- Gjb2: ISO from ClinVar PMID:10376574
- Tnnt2: ISO from ClinVar PMID:23861362
- Actn2: ISO from ClinVar PMID:25741868
- Scn5a: ISO from ClinVar PMID:10377081; ISO from ClinVar PMID:10508990; ISO from ClinVar PMID:22677073; 8 more
- Tbx19: ISO from ClinVar PMID:25741868
- Pkp2: ISO from ClinVar PMID:15489853
- Cdk5rap2: ISO from ClinVar PMID:27391121
- Kcnn2: ISO from CTD PMID:32909839
- Cacna1c: ISO from CTD PMID:15454078; ISO from ClinVar PMID:25741868
- Col11a2: ISO from ClinVar PMID:28492532
- Hexa: ISO from ClinVar PMID:12108829
- Naa15: ISO from ClinVar PMID:25741868
- Cacnb2: ISO from ClinVar PMID:23861362
- Col6a1: ISO from ClinVar PMID:15689448
- Gyg1 (glycogenin 1): ISO from CTD PMID:20357282
- Kdm5b: ISO from ClinVar PMID:28492532
- Kcna1: ISO from ClinVar PMID:23349320
- Kif1a: ISO from ClinVar PMID:25741868
- Myh11 (myosin, heavy polypeptide 11, smooth muscle): ISO from ClinVar PMID:25741868
- Nras: ISO from ClinVar PMID:25741868
- Kcnh2: ISO from ClinVar PMID:10086971; ISO from ClinVar PMID:10187793; ISO from CTD PMID:14678746; 3 more
- Agtr1a: ISO PMID:16105049
- Mpi: ISO from ClinVar PMID:28492532
- Crp: ISO PMID:11739301
- Slc4a3: ISO from ClinVar PMID:25741868
- Jup: ISO from ClinVar PMID:24033266
- Cd36: severity, ISO PMID:22128087
- Cacna2d2: ISO PMID:28469787
- Scn2a: ISO from ClinVar PMID:12620097
- Agt: ISO from CTD PMID:1654493
- Atm: ISO from ClinVar PMID:17344846
- Flcn: ISO from ClinVar PMID:15852235
- Mme: ISO from ClinVar PMID:25741868
- Acadvl: ISO from ClinVar PMID:11590124
- Gnb5: ISO from ClinVar PMID:25741868
- Smad3 (SMAD family member 3): ISO from ClinVar PMID:25741868
- Opa3: ISO from ClinVar PMID:25741868
- Alpl: ISO from ClinVar PMID:10332035
- Scn3b: ISO from ClinVar PMID:27435932
- Prkar1a: ISO from ClinVar PMID:11115848
- Lmna: IAGP PMID:18182166; ISO from ClinVar PMID:10580070
- Gata6: ISO from ClinVar PMID:25741868
- Brca2: ISO from ClinVar PMID:21741379
- Esr2: ISO from CTD PMID:22166976
- Sacs (sacsin): ISO from ClinVar PMID:19779133
- Poglut1: ISO from ClinVar PMID:28492532
- Creld1: ISO from ClinVar PMID:25741868
- Cars2: ISO from ClinVar PMID:28492532
- Ace: ISO from CTD PMID:15331425; ISO PMID:16105049
- Tgfb2: ISO from ClinVar PMID:22772368
- Dtna (dystrobrevin alpha): ISO from ClinVar PMID:21520333
- Mylk: ISO from ClinVar PMID:25741868
- Myh7: ISO from ClinVar PMID:12707239
- Fbn1: ISO from ClinVar PMID:15062093
- Tgfb3: ISO from ClinVar PMID:25741868
- Mitf: ISO from ClinVar PMID:10578055
- Hcn4: ISO from ClinVar PMID:25741868
- Ttn: ISO from ClinVar PMID:25741868
- Kcnip2: IMP PMID:11747815
- Ppp2r1a: ISO from ClinVar PMID:25741868
- Scn1b (sodium channel, voltage-gated, type I, beta): ISO from ClinVar PMID:21994374
- Pccb: ISO from ClinVar PMID:28492532
- Map2k4: IMP PMID:21454599
- Rrad: IMP PMID:17525370
- Raf1: ISO from ClinVar PMID:28492532
- Edn1: ISO from CTD PMID:12011762

Genes annotated directly: ISO from ClinVar (17):
- Pdx1 (pancreatic and duodenal homeobox 1)
- Hnrnpu (heterogeneous nuclear ribonucleoprotein U)
- Crybb2 (crystallin, beta B2)
- Qrich1 (glutamine-rich 1)
- Ash1l (ASH1 like histone lysine methyltransferase)
- Lig3 (ligase III, DNA, ATP-dependent)
- Hspb1 (heat shock protein family B (small) member 1)
- Apc (APC, WNT signaling pathway regulator)
- Scn11a (sodium channel, voltage-gated, type XI, alpha)
- Irx5 (Iroquois homeobox 5)
- mt-Nd4 (NADH dehydrogenase 4, mitochondrial)
- Scaf1 (SR-related CTD-associated factor 1)
- Galnt2 (polypeptide N-acetylgalactosaminyltransferase 2)
- Kcnk3 (potassium channel, subfamily K, member 3)
- Dhx29 (DExH-box helicase 29)
- Son (Son DNA binding protein)
- Stag1 (STAG1 cohesin complex component)

Shown not to apply (1):
- Itga2 (integrin alpha 2): no association, ISO PMID:10822074

Disease: Cardiac Arrhythmias
Any disturbances of the normal rhythmic beating of the heart or MYOCARDIAL CONTRACTION. Cardiac arrhythmias can be classified by the abnormalities in HEART RATE, disorders of electrical impulse generation, or impulse conduction.
Identifier: DOID:9000064
Synonyms: Arrhythmia; Arrythmia; Cardiac Arrhythmia; Cardiac Dysrhythmia
Parent terms: is a heart disease; is a Pathologic Processes
Child terms with annotated genes: Brugada syndrome (43); short QT syndrome (9); atrial fibrillation (226); Simpson-Golabi-Behmel syndrome type 1 (5); chronic atrial and intestinal dysrhythmia (1); Lodder-Merla syndrome type 1 with impaired intellectual development and cardiac arrhythmia (2); TANGO2-related metabolic encephalopathy and arrythmias (2); autosomal recessive limb-girdle muscular dystrophy type 2X (1); ankyrin-B-related cardiac arrhythmia (1); Woodhouse-Sakati syndrome (1); long QT syndrome (180); Ventricular Fibrillation (31); LANGUAGE DELAY AND ATTENTION DEFICIT-HYPERACTIVITY DISORDER/COGNITIVE IMPAIRMENT WITH OR WITHOUT CARDIAC ARRHYTHMIA (1); Cardiac Conduction Disease with or without Dilated Cardiomyopathy 1 (2); Pre-Excitation Syndromes (49); Tachycardia (105); Premature Cardiac Complexes (15); Sinus Arrhythmia (13); Heart Block (44); Cardiac Conduction Defect, Nonprogressive (1); Bradycardia (56)
